GO term: negative regulation of type B pancreatic cell proliferation
Species: Homo sapiens
Database: Gene Ontology annotations
Description: Any process that stops, prevents or reduces the frequency, rate or extent of type B pancreatic cell proliferation.
Identifier: GO:1904691
Synonyms: down regulation of pancreatic B cell proliferation; down regulation of pancreatic beta cell proliferation; down regulation of type B pancreatic cell proliferation; down-regulation of pancreatic B cell proliferation; down-regulation of pancreatic beta cell proliferation; down-regulation of type B pancreatic cell proliferation
Parent terms: is a negative regulation of epithelial cell proliferation; is a regulation of type B pancreatic cell proliferation
Regulates: negatively regulates type B pancreatic cell proliferation
Aspect: biological process
Evidence codes: IEA electronic annotation; ISS sequence or structural similarity

Genes annotated directly (1):
- NUPR1 (nuclear protein 1, transcriptional regulator): involved in, ISS; IEA
